Organism: Homo sapiens
Source: DisGeNET, all sources
Class: Disease or Syndrome

Score 0.3 or more (1):
AKAP10

Score 0.1 to 0.3 (3):
LMNA, MYBPC3, SCN5A

Score below 0.1, mostly text-mined (37):
- GJA1 (gap junction protein alpha 1)
- NKX2-5 (NK2 homeobox 5)
- SCN10A (sodium voltage-gated channel alpha subunit 10)
- PRKAG2 (protein kinase AMP-activated non-catalytic subunit gamma 2)
- RHOA (ras homolog family member A)
- ARSD (arylsulfatase D)
- BGLAP (bone gamma-carboxyglutamate protein)
- CTNNB1 (catenin beta 1)
- DMD (dystrophin)
- DMPK (DM1 protein kinase)
- GJA5 (gap junction protein alpha 5)
- KCNH2 (potassium voltage-gated channel subfamily H member 2)
- LAMA2 (laminin subunit alpha 2)
- MBNL1 (muscleblind like splicing regulator 1)
- MYL2 (myosin light chain 2)
- PPP1CB (protein phosphatase 1 catalytic subunit beta)
- PRKCA (protein kinase C alpha)
- PRKCB (protein kinase C beta)
- MAPK8 (mitogen-activated protein kinase 8)
- PSEN1 (presenilin 1)
- SCN1B (sodium voltage-gated channel beta subunit 1)
- SMARCA4 (SWI/SNF related BAF chromatin remodeling complex subunit ATPase 4)
- SNRNP70 (small nuclear ribonucleoprotein U1 subunit 70)
- TRIM21 (tripartite motif containing 21)
- RO60 (Ro60, Y RNA binding protein)
- TBX3 (T-box transcription factor 3)
- TIAM1 (TIAM Rac1 associated GEF 1)
- TNNT2 (troponin T2, cardiac type)
- TTR (transthyretin)
- HCN4 (hyperpolarization activated cyclic nucleotide gated potassium channel 4)
- CAP2 (cyclase associated actin cytoskeleton regulatory protein 2)
- MYL11 (myosin light chain 11)
- AJAP1 (adherens junctions associated protein 1)
- FSD1 (fibronectin type III and SPRY domain containing 1)
- FSD1L (fibronectin type III and SPRY domain containing 1 like)
- KCNK17 (potassium two pore domain channel subfamily K member 17)
- PRRT2 (proline rich transmembrane protein 2)

Disease: Conduction disorder of the heart
UMLS: C0264886
